Organism: Mus musculus
Source: Mouse Genome Informatics, Mammalian Phenotype annotations of single-gene genotypes

Genes whose perturbation gives this phenotype (2):
- Pdgfra (platelet derived growth factor receptor, alpha polypeptide): Pdgfra<tm12.1Sor>/Pdgfra<+> PMID:19217431
- Usp6nl (USP6 N-terminal like): Usp6nl<tm1.1Ppdf>/Usp6nl<tm1.1Ppdf> PMID:24239119

Phenotype: increased fibroblast chemotaxis
increase in the directed movement response of a fibroblast cell population guided by a specific chemical concentration gradient; movement may be towards a higher concentration (positive chemotaxis) or towards a lower concentration (negative chemotaxis)
Identifier: MP:0020417
Synonyms: enhanced directed fibroblast migration; enhanced fibroblast chemotaxis; increased directed fibroblast migration
Parent terms: is a increased fibroblast cell migration; is a increased cell chemotaxis; is a abnormal fibroblast chemotaxis
